# peptidyl-tyrosine phosphorylation

Organism: Xenopus tropicalis
Source: Gene Ontology annotations
Aspect: biological process
Evidence codes: ISS sequence or structural similarity

The phosphorylation of peptidyl-tyrosine to form peptidyl-O4'-phospho-L-tyrosine.

Genes annotated directly (1):
- dyrk1a (dual specificity tyrosine-(Y)-phosphorylation regulated kinase 1A): acts upstream of or within, ISS

Identifier: GO:0018108
Parent terms: is a protein phosphorylation
